Organism: Rattus norvegicus
Source: Gene Ontology annotations
Aspect: molecular function
Evidence codes: IEA electronic annotation; ISO sequence orthology; ISS sequence or structural similarity

Genes annotated directly (4):
- Phospho1 (phosphoethanolamine/phosphocholine phosphatase 1): enables, IEA; ISO
- Sgms1 (sphingomyelin synthase 1): enables, ISS; ISO
- Sgms2 (sphingomyelin synthase 2): enables, ISS; ISO
- Smpd1 (sphingomyelin phosphodiesterase 1): enables, IEA; ISO

GO term: phosphatidylcholine phospholipase C activity
Catalysis of the reaction: a 1,2-diacyl-sn-glycero-3-phosphocholine + H2O = a 1,2-diacyl-sn-glycerol + H+ + phosphocholine.
Identifier: GO:0034480
Synonyms: phosphatidylcholine phospholipase C-type activity; phospholipase C, acting on phosphatidylcholine
Parent terms: is a C-type glycerophospholipase activity
